Organism: Drosophila melanogaster
Source: Alliance of Genome Resources curated wild-type expression

Genes expressed here (9):
- Ir25a (Ionotropic receptor 25a): (third instar larval stage, immunohistochemistry) PMID:20808886; (third instar larval stage, in situ reporter) PMID:36452407; 1 more
- Ir11a (Ionotropic receptor 11a): (third instar larval stage, in situ reporter) PMID:20808886
- Ir76b (Ionotropic receptor 76b): (third instar larval stage, in situ reporter) PMID:27982028
- Ret (Ret oncogene): (embryonic stage 17, RNA in situ) PMID:11158593; (embryonic stage 16, RNA in situ) PMID:11158593
- Desi (Desiccate): (larval stage, in situ reporter)
- anox (anorexia): (larval stage, in situ reporter) PMID:21917925
- Sap47 (Synapse-associated protein 47kD): (third instar larval stage, immunohistochemistry) PMID:21368063
- pdm2 (POU domain protein 2): (embryonic stage 12, RNA in situ) PMID:1685891; (embryonic stage 13, RNA in situ) PMID:1685891
- lilli (lilliputian): (third instar larval stage, in situ reporter) PMID:11920714

Structure: dorsal pharyngeal sense organ
Paired compound sense organ of the larval labral segment (Campos-Ortega and Hartenstein, 1997). It consists of 6 sensilla in the dorsal larval pharynx: one tri-dendritic, 2 bi-dendritic and 3 mono-dendritic (Campos-Ortega and Hartenstein, 1997). Projections generally, though not exclusively, target the contralateral subesophageal ganglion area 1 (Colomb et al., 2007).
Identifier: FBbt:00007281
Synonyms: dorsal group of pharyngeal sensilla; dorsal pharyngeal sensilla; DPS; dps; epiphysial sense organ; epiphysis
Parent terms: is a embryonic/larval labral segment sense organ; is a pharyngeal sense organ; is a internal compound sense organ; part of embryonic/larval pharynx; part of larval labral sensory complex
